# Atropine

Organism: Homo sapiens
Source: Harmonizome dataset CTD Gene-Chemical Interactions
Set type: chemical
Association: gene-chemical associations by manual literature curation
Measurement: association by literature curation

A racemate composed of equimolar concentrations of (S)- and (R)-atropine . It is obtained from deadly nightshade (Atropa belladonna) and other plants of the family Solanaceae. (Chemical Entities of Biological Interest Ontology, CHEBI_16684)

Genes (61):
ABCB11 ACHE ADCY5 BCAR1 BCHE CACNA1E CALCA CCL5 CD40 CES1 CHRM1 CHRM2 CHRM3 CHRM4 CHRNA4 CHRNB2 CREB1 CRH CTNNB1 CXCL1 DVL2 EDN1 EGFR EZR FOS
GHRL GLRA1 GRM4 ICAM1 IL1B IL6 JUN KCNJ3 KIT LTF MAPK1 MAPK14 MAPK3 MAPK8 NOS2 NOTCH4 NPPA OPRL1 PNOC POMC PPARA PTK2 PXN RAC3 RELA
RHOA SLC22A1 SLC22A2 SLC22A3 SLC22A4 SPN TAT TNF TP53 TRIO TSHB

Link: http://ctdbase.org/detail.go?type=chem&acc=D001285
